Organism: Mus musculus
Source: Mouse Genome Informatics, Mammalian Phenotype annotations of single-gene genotypes

Genes whose perturbation gives this phenotype (5):
- Cd47 (CD47 antigen (Rh-related antigen, integrin-associated signal transducer)): Cd47<tm1Fpl>/Cd47<tm1Fpl> PMID:18787106
- Cdkn1a (cyclin dependent kinase inhibitor 1A): Cdkn1a<tm1Tyj>/Cdkn1a<tm1Tyj> PMID:10514395
- Gadd45a (growth arrest and DNA-damage-inducible 45 alpha): Gadd45a<tm1Ajf>/Gadd45a<tm1Ajf> PMID:12499274
- Thbs1 (thrombospondin 1): Thbs1<tm1Hyn>/Thbs1<tm1Hyn> PMID:18787106
- Trp53 (transformation related protein 53): Trp53<tm1Tyj>/Trp53<tm1Tyj> PMID:10514395

Phenotype: decreased sensitivity to skin irradiation
decreased incidence of aberrant or damaged cells due to irradiation induced genotoxic damage
Identifier: MP:0001204
Synonyms: increased resistance to skin irradiation; skin irradiation resistance
Parent terms: is a abnormal skin condition; is a abnormal skin physiology
